microRNA set: TF
Species: Homo sapiens
Database: miEAA, NPInter mature

microRNAs (52):
hsa-miR-452-3p, hsa-miR-369-3p, hsa-miR-410-3p, hsa-miR-490-3p, hsa-miR-145-3p, hsa-miR-4266, hsa-miR-412-3p, hsa-miR-340-3p, hsa-miR-551b-3p, hsa-miR-374a-3p, hsa-miR-3200-3p, hsa-miR-4291, hsa-miR-196a-3p, hsa-miR-422a, hsa-miR-195-3p, hsa-miR-378b, hsa-miR-1291, hsa-miR-27b-3p, hsa-miR-141-3p, hsa-miR-3188, hsa-miR-635, hsa-miR-335-3p, hsa-miR-15a-3p, hsa-miR-126-3p, hsa-miR-3065-3p,
hsa-miR-590-3p, hsa-miR-548c-3p, hsa-miR-497-3p, hsa-miR-181c-3p, hsa-miR-328-3p, hsa-miR-16-1-3p, hsa-miR-375-3p, hsa-miR-29b-2-5p, hsa-miR-3185, hsa-miR-129-2-3p, hsa-miR-374b-3p, hsa-miR-200b-3p, hsa-miR-4328, hsa-miR-3163, hsa-miR-124-3p, hsa-miR-146b-3p, hsa-miR-27a-3p, hsa-miR-633, hsa-miR-103a-2-5p, hsa-miR-15b-3p, hsa-miR-200a-3p, hsa-miR-922, hsa-miR-889-3p, hsa-miR-888-3p, hsa-miR-767-3p,
hsa-miR-377-3p, hsa-miR-424-3p
